SJ000201788
Homo sapiens, DGIdb

Targets (4):
- EHMT2 (euchromatic histone lysine methyltransferase 2): DTC
- GLP1R (glucagon like peptide 1 receptor): DTC
- PIP4K2A (phosphatidylinositol-5-phosphate 4-kinase type 2 alpha): DTC
- SMAD3 (SMAD family member 3): DTC
